Organism: Homo sapiens
Source: miEAA, KEGG mature (part 1 of 2)

microRNAs (2087):
hsa-miR-6864-5p, hsa-miR-122b-3p, hsa-miR-6882-5p, hsa-miR-4687-3p, hsa-miR-198, hsa-miR-4733-5p, hsa-miR-4780, hsa-miR-5588-5p, hsa-miR-935, hsa-miR-4690-3p, hsa-miR-1304-3p, hsa-miR-454-3p, hsa-miR-4484, hsa-miR-1587, hsa-miR-25-5p, hsa-let-7g-3p, hsa-miR-5087, hsa-miR-570-3p, hsa-miR-652-5p, hsa-miR-6504-5p, hsa-miR-4650-5p, hsa-miR-409-3p, hsa-miR-122b-5p, hsa-miR-937-5p, hsa-miR-450a-2-3p,
hsa-miR-4777-5p, hsa-miR-6752-5p, hsa-miR-122-3p, hsa-miR-4433b-3p, hsa-miR-103a-3p, hsa-miR-548t-3p, hsa-miR-196b-3p, hsa-miR-502-3p, hsa-miR-93-5p, hsa-miR-2861, hsa-miR-708-5p, hsa-miR-148a-3p, hsa-miR-1200, hsa-miR-6874-5p, hsa-miR-212-5p, hsa-miR-542-3p, hsa-miR-1248, hsa-miR-3185, hsa-miR-1288-5p, hsa-miR-6769a-3p, hsa-miR-7853-5p, hsa-miR-4308, hsa-miR-3606-5p, hsa-miR-4701-3p, hsa-miR-548aq-3p,
hsa-miR-6855-5p, hsa-miR-550a-3p, hsa-miR-7161-3p, hsa-miR-4477a, hsa-miR-3152-5p, hsa-miR-21-5p, hsa-miR-146b-3p, hsa-miR-4677-3p, hsa-miR-3689f, hsa-miR-671-3p, hsa-miR-99b-3p, hsa-miR-548av-3p, hsa-miR-634, hsa-miR-543, hsa-miR-608, hsa-miR-934, hsa-miR-510-3p, hsa-miR-378c, hsa-miR-140-5p, hsa-miR-6803-5p, hsa-miR-4661-3p, hsa-miR-8084, hsa-miR-4664-5p, hsa-miR-6812-5p, hsa-miR-3130-3p,
hsa-miR-1262, hsa-miR-4427, hsa-miR-548av-5p, hsa-miR-5192, hsa-miR-3148, hsa-miR-6839-3p, hsa-miR-34b-3p, hsa-miR-16-2-3p, hsa-miR-4282, hsa-miR-4755-3p, hsa-miR-6501-5p, hsa-miR-550a-5p, hsa-miR-5193, hsa-miR-933, hsa-miR-3199, hsa-miR-365a-3p, hsa-miR-6758-3p, hsa-miR-514a-5p, hsa-miR-8059, hsa-miR-532-3p, hsa-miR-548s, hsa-miR-572, hsa-miR-4694-5p, hsa-miR-887-5p, hsa-miR-5584-3p,
hsa-miR-433-3p, hsa-miR-3129-3p, hsa-miR-4291, hsa-miR-548f-3p, hsa-miR-548bb-3p, hsa-miR-184, hsa-miR-4433a-5p, hsa-miR-4677-5p, hsa-miR-6787-5p, hsa-miR-8064, hsa-miR-4295, hsa-miR-1306-5p, hsa-miR-4289, hsa-miR-8485, hsa-miR-624-3p, hsa-miR-6851-5p, hsa-miR-6126, hsa-miR-6858-5p, hsa-miR-769-3p, hsa-miR-6757-3p, hsa-miR-5699-3p, hsa-miR-3689c, hsa-miR-4747-3p, hsa-miR-518c-5p, hsa-miR-4646-5p,
hsa-miR-610, hsa-miR-331-3p, hsa-miR-6124, hsa-miR-656-3p, hsa-miR-4728-5p, hsa-miR-5582-3p, hsa-miR-5195-3p, hsa-miR-4529-5p, hsa-miR-374b-5p, hsa-miR-4426, hsa-miR-302a-3p, hsa-miR-939-3p, hsa-miR-450b-5p, hsa-miR-153-3p, hsa-miR-7154-5p, hsa-miR-6818-5p, hsa-miR-4696, hsa-miR-369-3p, hsa-miR-3196, hsa-miR-548bb-5p, hsa-miR-145-5p, hsa-miR-4659a-3p, hsa-miR-3162-5p, hsa-miR-548y, hsa-miR-219b-3p,
hsa-miR-5787, hsa-miR-6871-3p, hsa-miR-4457, hsa-miR-3918, hsa-miR-518f-5p, hsa-miR-6859-5p, hsa-miR-3157-5p, hsa-miR-550a-3-5p, hsa-miR-365b-5p, hsa-miR-4768-5p, hsa-miR-4527, hsa-miR-140-3p, hsa-miR-3147, hsa-miR-1178-5p, hsa-miR-3605-5p, hsa-miR-3977, hsa-miR-5581-3p, hsa-miR-139-3p, hsa-miR-148b-5p, hsa-miR-6780a-5p, hsa-miR-6077, hsa-miR-361-3p, hsa-miR-6774-5p, hsa-miR-4776-3p, hsa-miR-4255,
hsa-miR-6750-5p, hsa-miR-383-5p, hsa-miR-646, hsa-miR-210-3p, hsa-miR-302b-3p, hsa-miR-7705, hsa-miR-378g, hsa-miR-4719, hsa-miR-382-5p, hsa-miR-3926, hsa-miR-1914-3p, hsa-miR-520f-5p, hsa-miR-17-3p, hsa-miR-3650, hsa-miR-1286, hsa-miR-136-3p, hsa-miR-451a, hsa-miR-583, hsa-miR-6781-5p, hsa-miR-5693, hsa-miR-6746-5p, hsa-miR-4722-5p, hsa-miR-6881-5p, hsa-miR-1470, hsa-miR-376c-5p,
hsa-miR-103b, hsa-miR-7843-3p, hsa-miR-548j-3p, hsa-miR-6893-3p, hsa-miR-4753-3p, hsa-miR-1229-5p, hsa-miR-6879-5p, hsa-miR-6749-3p, hsa-miR-548ab, hsa-miR-6892-5p, hsa-miR-892b, hsa-miR-34a-5p, hsa-miR-4267, hsa-miR-425-3p, hsa-miR-627-3p, hsa-miR-3664-3p, hsa-miR-562, hsa-miR-640, hsa-miR-2117, hsa-miR-3674, hsa-miR-6748-5p, hsa-miR-3177-3p, hsa-miR-4330, hsa-miR-6789-3p, hsa-miR-1246,
hsa-miR-6861-3p, hsa-miR-584-3p, hsa-miR-4288, hsa-miR-573, hsa-miR-4458, hsa-miR-4662a-5p, hsa-miR-7111-5p, hsa-miR-208a-3p, hsa-miR-4670-3p, hsa-miR-676-5p, hsa-miR-138-1-3p, hsa-miR-4640-3p, hsa-miR-6876-5p, hsa-miR-6801-5p, hsa-miR-8076, hsa-miR-6132, hsa-miR-4736, hsa-miR-6756-5p, hsa-miR-5586-3p, hsa-miR-548an, hsa-miR-204-3p, hsa-miR-590-3p, hsa-miR-5004-5p, hsa-miR-3675-3p, hsa-miR-4469,
hsa-miR-770-5p, hsa-miR-130b-3p, hsa-miR-5680, hsa-miR-6834-5p, hsa-miR-5700, hsa-miR-6765-5p, hsa-miR-1252-5p, hsa-miR-27b-5p, hsa-miR-3192-5p, hsa-miR-4756-5p, hsa-miR-3171, hsa-miR-3909, hsa-miR-5587-5p, hsa-miR-410-3p, hsa-miR-4421, hsa-miR-1323, hsa-miR-7155-3p, hsa-miR-8081, hsa-miR-5187-5p, hsa-miR-183-3p, hsa-miR-5583-3p, hsa-miR-658, hsa-miR-3934-3p, hsa-miR-4670-5p, hsa-miR-6715b-5p,
hsa-miR-4763-3p, hsa-miR-6739-5p, hsa-miR-4471, hsa-miR-4534, hsa-miR-4708-5p, hsa-miR-6505-3p, hsa-miR-128-2-5p, hsa-miR-4656, hsa-miR-208b-3p, hsa-miR-5003-5p, hsa-miR-4251, hsa-miR-4789-3p, hsa-miR-6791-5p, hsa-miR-1322, hsa-miR-6736-3p, hsa-miR-548ac, hsa-miR-6886-3p, hsa-miR-548ag, hsa-miR-6795-5p, hsa-miR-216b-5p, hsa-miR-548h-3p, hsa-miR-665, hsa-miR-6895-5p, hsa-miR-4468, hsa-miR-373-5p,
hsa-miR-375-3p, hsa-miR-5582-5p, hsa-miR-6816-5p, hsa-miR-591, hsa-miR-6735-3p, hsa-miR-1914-5p, hsa-miR-6766-3p, hsa-miR-496, hsa-miR-1304-5p, hsa-miR-8067, hsa-miR-3180-5p, hsa-miR-3175, hsa-miR-374c-5p, hsa-miR-584-5p, hsa-miR-149-5p, hsa-miR-520c-3p, hsa-miR-3129-5p, hsa-miR-508-5p, hsa-miR-3678-3p, hsa-miR-514b-3p, hsa-miR-203b-5p, hsa-miR-6882-3p, hsa-miR-3064-3p, hsa-miR-20b-5p, hsa-miR-5587-3p,
hsa-miR-19b-1-5p, hsa-miR-30d-5p, hsa-miR-4710, hsa-miR-4639-3p, hsa-miR-371a-3p, hsa-miR-651-3p, hsa-miR-1268a, hsa-miR-7156-3p, hsa-miR-7161-5p, hsa-miR-2115-3p, hsa-miR-181d-5p, hsa-miR-221-3p, hsa-let-7g-5p, hsa-miR-4276, hsa-miR-548h-5p, hsa-miR-6766-5p, hsa-miR-367-5p, hsa-miR-18b-5p, hsa-miR-9-3p, hsa-miR-6865-3p, hsa-miR-505-3p, hsa-miR-519d-3p, hsa-miR-3157-3p, hsa-miR-384, hsa-miR-4443,
hsa-miR-548ay-5p, hsa-miR-5196-3p, hsa-miR-6791-3p, hsa-miR-153-5p, hsa-miR-191-5p, hsa-miR-4783-3p, hsa-miR-143-5p, hsa-miR-4675, hsa-miR-148b-3p, hsa-miR-654-5p, hsa-miR-6829-5p, hsa-miR-6887-5p, hsa-miR-129-2-3p, hsa-miR-890, hsa-miR-4475, hsa-miR-26b-5p, hsa-miR-7157-3p, hsa-miR-6817-3p, hsa-miR-548as-5p, hsa-miR-660-3p, hsa-miR-9500, hsa-miR-548e-5p, hsa-miR-17-5p, hsa-miR-578, hsa-miR-4714-3p,
hsa-miR-1343-3p, hsa-miR-6507-5p, hsa-miR-518d-5p, hsa-miR-371b-5p, hsa-miR-5580-5p, hsa-miR-4753-5p, hsa-miR-216b-3p, hsa-miR-6721-5p, hsa-miR-6842-5p, hsa-miR-4525, hsa-miR-6783-3p, hsa-miR-7-2-3p, hsa-miR-4467, hsa-miR-483-5p, hsa-miR-4761-3p, hsa-miR-6772-5p, hsa-miR-762, hsa-miR-1825, hsa-miR-365a-5p, hsa-miR-1299, hsa-miR-761, hsa-miR-522-3p, hsa-miR-2392, hsa-miR-548ad-5p, hsa-miR-1-3p,
hsa-let-7c-3p, hsa-miR-22-3p, hsa-miR-154-5p, hsa-miR-586, hsa-miR-2467-5p, hsa-miR-942-5p, hsa-miR-651-5p, hsa-miR-4293, hsa-miR-5685, hsa-miR-363-3p, hsa-miR-5682, hsa-miR-891b, hsa-miR-7109-5p, hsa-miR-4801, hsa-miR-449c-3p, hsa-miR-2113, hsa-miR-5093, hsa-miR-6872-3p, hsa-miR-6086, hsa-miR-4704-3p, hsa-miR-1261, hsa-miR-6871-5p, hsa-miR-6509-3p, hsa-miR-302c-5p, hsa-miR-6814-3p,
hsa-miR-4738-3p, hsa-miR-6510-5p, hsa-miR-1277-5p, hsa-miR-6719-3p, hsa-miR-216a-5p, hsa-miR-3138, hsa-miR-6775-3p, hsa-miR-676-3p, hsa-miR-5701, hsa-miR-376b-3p, hsa-miR-138-5p, hsa-miR-4691-3p, hsa-miR-7108-5p, hsa-miR-7847-3p, hsa-miR-628-5p, hsa-miR-6811-5p, hsa-miR-1537-3p, hsa-miR-4316, hsa-miR-4650-3p, hsa-miR-5579-5p, hsa-miR-1255b-5p, hsa-miR-4732-3p, hsa-miR-4436a, hsa-miR-6830-5p, hsa-miR-548ap-5p,
hsa-miR-1229-3p, hsa-miR-18a-3p, hsa-miR-3127-3p, hsa-miR-891a-5p, hsa-miR-95-5p, hsa-miR-5586-5p, hsa-miR-4482-5p, hsa-miR-6512-5p, hsa-miR-3919, hsa-miR-181a-5p, hsa-miR-3064-5p, hsa-miR-3974, hsa-miR-1227-5p, hsa-miR-4690-5p, hsa-miR-4724-3p, hsa-miR-3658, hsa-miR-6889-5p, hsa-miR-1279, hsa-miR-6715a-3p, hsa-miR-345-3p, hsa-miR-7-5p, hsa-miR-5000-5p, hsa-miR-3529-5p, hsa-miR-3150a-3p, hsa-miR-30c-5p,
hsa-miR-152-3p, hsa-miR-6851-3p, hsa-miR-6878-3p, hsa-miR-205-3p, hsa-miR-4667-5p, hsa-miR-3972, hsa-miR-3194-5p, hsa-miR-6825-5p, hsa-miR-92b-3p, hsa-miR-6841-3p, hsa-miR-4648, hsa-miR-6894-5p, hsa-miR-708-3p, hsa-let-7a-3p, hsa-miR-4501, hsa-miR-498-5p, hsa-miR-4731-5p, hsa-miR-4522, hsa-miR-3144-3p, hsa-miR-3622a-3p, hsa-miR-4667-3p, hsa-miR-372-3p, hsa-miR-516a-3p, hsa-miR-1294, hsa-miR-6729-5p,
hsa-miR-4314, hsa-miR-552-3p, hsa-miR-4766-5p, hsa-miR-513c-5p, hsa-miR-939-5p, hsa-miR-92a-2-5p, hsa-miR-6731-3p, hsa-miR-3139, hsa-miR-29b-2-5p, hsa-miR-6718-5p, hsa-miR-6875-5p, hsa-miR-3664-5p, hsa-miR-4639-5p, hsa-miR-335-5p, hsa-miR-4726-5p, hsa-miR-6762-5p, hsa-miR-3667-3p, hsa-miR-3189-3p, hsa-miR-155-3p, hsa-miR-2682-3p, hsa-miR-216a-3p, hsa-miR-548ao-5p, hsa-miR-3184-3p, hsa-miR-2355-5p, hsa-miR-5683,
hsa-miR-1324, hsa-miR-744-3p, hsa-miR-3176, hsa-miR-635, hsa-miR-4674, hsa-miR-8055, hsa-miR-523-5p, hsa-miR-1296-5p, hsa-miR-655-3p, hsa-miR-6734-3p, hsa-miR-548aa, hsa-miR-6515-3p, hsa-miR-135a-3p, hsa-miR-127-3p, hsa-miR-34a-3p, hsa-miR-3136-5p, hsa-miR-4506, hsa-miR-7110-3p, hsa-miR-429, hsa-miR-4641, hsa-miR-3160-3p, hsa-miR-23b-3p, hsa-miR-6873-3p, hsa-miR-6743-5p, hsa-miR-3665,
hsa-miR-6788-3p, hsa-miR-5694, hsa-miR-181d-3p, hsa-miR-6848-3p, hsa-miR-1225-5p, hsa-miR-760, hsa-miR-122-5p, hsa-miR-192-3p, hsa-miR-4280, hsa-miR-551b-5p, hsa-miR-1908-5p, hsa-miR-4642, hsa-miR-130b-5p, hsa-miR-3116, hsa-miR-4451, hsa-miR-6869-5p, hsa-miR-3156-3p, hsa-miR-873-5p, hsa-miR-3915, hsa-miR-208a-5p, hsa-miR-6742-3p, hsa-miR-6742-5p, hsa-miR-4307, hsa-miR-6133, hsa-miR-4790-3p,
hsa-miR-106a-5p, hsa-miR-6069, hsa-miR-769-5p, hsa-miR-432-3p, hsa-miR-4689, hsa-miR-34c-3p, hsa-miR-6798-5p, hsa-miR-374b-3p, hsa-miR-3609, hsa-miR-1260b, hsa-miR-4756-3p, hsa-miR-27a-3p, hsa-miR-100-5p, hsa-miR-7152-5p, hsa-miR-138-2-3p, hsa-miR-4254, hsa-miR-6799-3p, hsa-miR-4313, hsa-miR-5189-3p, hsa-miR-6808-3p, hsa-miR-3194-3p, hsa-miR-4789-5p, hsa-miR-612, hsa-miR-3646, hsa-miR-619-5p,
hsa-miR-4653-5p, hsa-miR-197-5p, hsa-miR-195-5p, hsa-miR-7154-3p, hsa-miR-30e-3p, hsa-miR-6859-3p, hsa-miR-548b-5p, hsa-miR-1185-2-3p, hsa-miR-1199-5p, hsa-miR-921, hsa-miR-541-3p, hsa-miR-15b-5p, hsa-miR-3128, hsa-miR-3691-3p, hsa-miR-6733-5p, hsa-miR-5572, hsa-miR-6805-5p, hsa-miR-548g-3p, hsa-miR-889-3p, hsa-miR-6765-3p, hsa-miR-6877-3p, hsa-miR-4774-5p, hsa-miR-224-3p, hsa-miR-6872-5p, hsa-miR-494-3p,
hsa-miR-3120-5p, hsa-miR-585-3p, hsa-miR-5011-5p, hsa-miR-4439, hsa-miR-548x-5p, hsa-miR-3942-3p, hsa-miR-766-5p, hsa-miR-3908, hsa-miR-6758-5p, hsa-miR-3619-5p, hsa-miR-3180-3p, hsa-miR-133a-3p, hsa-miR-1307-3p, hsa-miR-1255a, hsa-miR-4707-3p, hsa-miR-8061, hsa-miR-4436b-5p, hsa-miR-580-3p, hsa-miR-23a-5p, hsa-miR-875-5p, hsa-miR-3934-5p, hsa-miR-4645-5p, hsa-miR-6891-5p, hsa-miR-588, hsa-miR-6790-3p,
hsa-miR-548f-5p, hsa-miR-4425, hsa-miR-5588-3p, hsa-miR-6822-5p, hsa-miR-6847-5p, hsa-miR-2278, hsa-miR-5009-3p, hsa-miR-4795-3p, hsa-miR-3190-5p, hsa-miR-5692c, hsa-miR-1247-5p, hsa-miR-197-3p, hsa-miR-4524a-5p, hsa-miR-650, hsa-miR-486-3p, hsa-miR-378i, hsa-miR-6079, hsa-miR-506-3p, hsa-miR-548n, hsa-miR-4659b-3p, hsa-miR-1255b-2-3p, hsa-miR-3973, hsa-miR-206, hsa-miR-215-3p, hsa-miR-3162-3p,
hsa-miR-193a-3p, hsa-miR-149-3p, hsa-miR-5008-3p, hsa-miR-4493, hsa-miR-151a-3p, hsa-miR-6755-5p, hsa-miR-4632-3p, hsa-miR-582-5p, hsa-let-7d-5p, hsa-miR-151b, hsa-miR-27b-3p, hsa-miR-106b-5p, hsa-miR-5690, hsa-miR-520g-3p, hsa-miR-1827, hsa-miR-378d, hsa-miR-4312, hsa-miR-224-5p, hsa-miR-3928-3p, hsa-miR-4519, hsa-miR-33a-5p, hsa-miR-642a-5p, hsa-miR-6737-3p, hsa-miR-4528, hsa-miR-4999-3p,
hsa-miR-3191-5p, hsa-miR-4432, hsa-miR-99a-5p, hsa-miR-376b-5p, hsa-miR-7-1-3p, hsa-miR-3132, hsa-miR-549a-3p, hsa-miR-6499-5p, hsa-miR-6763-5p, hsa-miR-6786-5p, hsa-miR-6866-5p, hsa-miR-298, hsa-miR-3945, hsa-miR-2467-3p, hsa-miR-548o-5p, hsa-miR-6890-5p, hsa-miR-5692a, hsa-miR-877-5p, hsa-miR-146a-3p, hsa-miR-301a-3p, hsa-miR-98-5p, hsa-miR-940, hsa-miR-6747-5p, hsa-miR-765, hsa-miR-7157-5p,
hsa-miR-5194, hsa-miR-2276-3p, hsa-miR-105-5p, hsa-miR-32-3p, hsa-miR-6732-3p, hsa-miR-125b-1-3p, hsa-miR-548am-5p, hsa-miR-567, hsa-miR-3938, hsa-miR-6788-5p, hsa-miR-4745-5p, hsa-miR-7151-3p, hsa-miR-6730-5p, hsa-miR-1193, hsa-miR-629-3p, hsa-miR-6777-5p, hsa-miR-8068, hsa-miR-5091, hsa-miR-106a-3p, hsa-miR-944, hsa-miR-4445-3p, hsa-miR-4698, hsa-miR-4455, hsa-miR-329-3p, hsa-miR-652-3p,
hsa-let-7e-5p, hsa-miR-3943, hsa-miR-621, hsa-miR-4429, hsa-miR-20a-3p, hsa-miR-4474-3p, hsa-miR-7706, hsa-miR-3198, hsa-miR-4482-3p, hsa-miR-367-3p, hsa-miR-6844, hsa-miR-6768-3p, hsa-miR-4799-3p, hsa-miR-6813-5p, hsa-miR-202-3p, hsa-miR-1909-3p, hsa-miR-4284, hsa-miR-4268, hsa-miR-6806-5p, hsa-miR-499b-3p, hsa-miR-2053, hsa-miR-5001-5p, hsa-let-7b-3p, hsa-miR-3153, hsa-miR-6867-5p,
hsa-miR-5011-3p, hsa-miR-296-3p, hsa-miR-200b-5p, hsa-miR-4682, hsa-miR-1207-3p, hsa-miR-203a-3p, hsa-miR-4746-3p, hsa-miR-2355-3p, hsa-miR-6779-5p, hsa-miR-4492, hsa-miR-4277, hsa-miR-4537, hsa-miR-324-5p, hsa-miR-1301-3p, hsa-miR-4769-5p, hsa-miR-6741-5p, hsa-miR-3920, hsa-miR-7106-5p, hsa-miR-8062, hsa-miR-4320, hsa-miR-6878-5p, hsa-miR-490-3p, hsa-miR-1227-3p, hsa-miR-3681-5p, hsa-miR-4776-5p,
hsa-miR-627-5p, hsa-miR-922, hsa-miR-6861-5p, hsa-miR-623, hsa-miR-2114-5p, hsa-miR-1910-3p, hsa-miR-6860, hsa-miR-6720-3p, hsa-miR-1233-5p, hsa-miR-943, hsa-miR-320d, hsa-miR-4691-5p, hsa-miR-507, hsa-miR-146a-5p, hsa-miR-1237-3p, hsa-miR-7703, hsa-miR-7113-3p, hsa-miR-4716-5p, hsa-miR-4804-3p, hsa-miR-7152-3p, hsa-miR-1183, hsa-miR-6866-3p, hsa-miR-7849-3p, hsa-miR-1180-3p, hsa-miR-577,
hsa-miR-548au-5p, hsa-miR-6840-3p, hsa-miR-4262, hsa-miR-8073, hsa-miR-125a-3p, hsa-miR-125a-5p, hsa-miR-378f, hsa-miR-6837-5p, hsa-miR-379-3p, hsa-miR-6756-3p, hsa-miR-4668-5p, hsa-miR-4699-5p, hsa-miR-548as-3p, hsa-miR-7159-3p, hsa-miR-6076, hsa-miR-8063, hsa-miR-7852-3p, hsa-miR-1245b-5p, hsa-miR-3677-5p, hsa-miR-4445-5p, hsa-miR-6889-3p, hsa-miR-4762-3p, hsa-miR-150-3p, hsa-miR-4732-5p, hsa-miR-320c,
hsa-miR-421, hsa-miR-622, hsa-miR-4473, hsa-miR-6500-5p, hsa-miR-559, hsa-miR-34b-5p, hsa-miR-649, hsa-miR-4686, hsa-miR-514a-3p, hsa-miR-183-5p, hsa-miR-4722-3p, hsa-miR-5703, hsa-miR-5571-3p, hsa-miR-371b-3p, hsa-miR-6817-5p, hsa-miR-6797-3p, hsa-miR-200b-3p, hsa-miR-4502, hsa-miR-4260, hsa-miR-3922-3p, hsa-miR-448, hsa-miR-205-5p, hsa-miR-1225-3p, hsa-miR-521, hsa-miR-26a-1-3p,
hsa-miR-4731-3p, hsa-miR-595, hsa-miR-126-3p, hsa-miR-1908-3p, hsa-miR-6081, hsa-miR-4652-3p, hsa-miR-4638-3p, hsa-miR-30a-3p, hsa-miR-4797-5p, hsa-miR-30c-2-3p, hsa-miR-3120-3p, hsa-miR-1245a, hsa-miR-3682-5p, hsa-miR-6131, hsa-miR-500a-5p, hsa-miR-3941, hsa-miR-4483, hsa-miR-4463, hsa-miR-4751, hsa-miR-130a-3p, hsa-miR-4665-5p, hsa-miR-1184, hsa-miR-15a-5p, hsa-miR-6753-3p, hsa-miR-6134,
hsa-miR-7855-5p, hsa-miR-4672, hsa-miR-92a-1-5p, hsa-miR-23b-5p, hsa-miR-5579-3p, hsa-miR-3187-5p, hsa-miR-3614-5p, hsa-miR-4504, hsa-miR-382-3p, hsa-miR-3612, hsa-miR-1284, hsa-miR-3174, hsa-miR-1343-5p, hsa-miR-4739, hsa-miR-6727-3p, hsa-miR-5590-3p, hsa-miR-33a-3p, hsa-miR-557, hsa-miR-5094, hsa-miR-519b-5p, hsa-miR-6857-5p, hsa-miR-4505, hsa-miR-3065-5p, hsa-miR-3913-5p, hsa-miR-7111-3p,
hsa-miR-545-3p, hsa-miR-613, hsa-miR-589-3p, hsa-miR-3620-5p, hsa-miR-1273h-5p, hsa-miR-3690, hsa-miR-6741-3p, hsa-miR-3145-5p, hsa-miR-5583-5p, hsa-miR-302a-5p, hsa-miR-3680-3p, hsa-miR-6838-3p, hsa-miR-411-5p, hsa-miR-6511a-5p, hsa-miR-4752, hsa-miR-7107-3p, hsa-miR-4770, hsa-miR-520d-3p, hsa-miR-6505-5p, hsa-miR-548ax, hsa-miR-513b-5p, hsa-miR-6799-5p, hsa-miR-3929, hsa-miR-6751-3p, hsa-miR-4441,
hsa-miR-3689a-3p, hsa-let-7f-5p, hsa-miR-411-3p, hsa-miR-539-5p, hsa-miR-1265, hsa-miR-5001-3p, hsa-miR-144-3p, hsa-miR-378b, hsa-miR-142-3p, hsa-miR-29a-3p, hsa-miR-6833-5p, hsa-miR-3152-3p, hsa-miR-513a-3p, hsa-miR-4676-5p, hsa-miR-5196-5p, hsa-miR-193b-3p, hsa-miR-6852-5p, hsa-miR-346, hsa-miR-6849-5p, hsa-miR-4512, hsa-miR-7155-5p, hsa-miR-488-5p, hsa-miR-525-5p, hsa-miR-503-3p, hsa-miR-6886-5p,
hsa-miR-3615, hsa-miR-7974, hsa-miR-4660, hsa-miR-1249-5p, hsa-miR-548i, hsa-miR-6862-5p, hsa-miR-4700-5p, hsa-miR-203b-3p, hsa-miR-4775, hsa-miR-4695-3p, hsa-miR-377-5p, hsa-miR-6515-5p, hsa-miR-4325, hsa-miR-1202, hsa-miR-3913-3p, hsa-miR-548ae-3p, hsa-miR-4701-5p, hsa-miR-6887-3p, hsa-miR-6507-3p, hsa-miR-4476, hsa-miR-6737-5p, hsa-miR-3606-3p, hsa-miR-7975, hsa-miR-6785-5p, hsa-miR-5585-3p,
hsa-miR-133a-5p, hsa-miR-6128, hsa-miR-6796-3p, hsa-miR-377-3p, hsa-miR-4725-3p, hsa-miR-3121-5p, hsa-miR-200a-3p, hsa-miR-5007-5p, hsa-miR-3672, hsa-miR-5589-5p, hsa-miR-4755-5p, hsa-miR-4685-5p, hsa-miR-92a-3p, hsa-miR-598-3p, hsa-miR-1224-3p, hsa-miR-3189-5p, hsa-miR-23c, hsa-miR-4692, hsa-miR-499a-3p, hsa-miR-4266, hsa-miR-378a-3p, hsa-miR-135a-5p, hsa-miR-185-3p, hsa-miR-129-5p, hsa-miR-4671-3p,
hsa-miR-200c-5p, hsa-let-7a-5p, hsa-miR-2681-5p, hsa-miR-4304, hsa-miR-6858-3p, hsa-miR-3691-5p, hsa-miR-6797-5p, hsa-miR-3975, hsa-miR-4714-5p, hsa-miR-548o-3p, hsa-miR-5581-5p, hsa-miR-6819-5p, hsa-miR-378a-5p, hsa-miR-6780a-3p, hsa-miR-4524a-3p, hsa-miR-200c-3p, hsa-miR-5006-3p, hsa-miR-548ba, hsa-miR-875-3p, hsa-miR-3911, hsa-miR-4757-3p, hsa-miR-670-3p, hsa-miR-363-5p, hsa-miR-4272, hsa-miR-6836-3p

microRNA set: Alzheimer disease
